Organism: Mus musculus
Source: Alliance of Genome Resources disease annotations
Evidence codes: IEA electronic annotation

Associated genes (2):
- Rmrp (RNA component of mitochondrial RNAase P): implicated via orthology, IEA based on RMRP (Hsa)
- Sfrp4 (secreted frizzled-related protein 4): implicated via orthology, IEA based on SFRP4 (Hsa)

Further genes annotated to more specific terms (12):
- Eif6 (eukaryotic translation initiation factor 6)
- Pes1 (pescadillo ribosomal biogenesis factor 1)
- Sbds (SBDS ribosome maturation factor)
- Lrrk1 (leucine-rich repeat kinase 1)
- Srp54b (signal recognition particle 54B)
- Rpl3 (ribosomal protein L3)
- Srp54a (signal recognition particle 54A)
- Serpini2 (serine (or cysteine) peptidase inhibitor, clade I, member 2)
- Srp54c (signal recognition particle 54C)
- Col10a1 (collagen, type X, alpha 1)
- Pth1r (parathyroid hormone 1 receptor)
- Efl1 (elongation factor like GTPase 1)

Disease: metaphyseal dysplasia
An osteochondrodysplasia that is characterized by abnormally broad ends of the arm and leg long bones resembling a boat oar or paddle due to enlargement of the spongy inner layer of bone.
Identifier: DOID:0080019
Synonyms: Bakwin-Krida syndrome; Edwin Pyle disease; metaphyseal dysplasia, Pyle type; metaphyseal dysplasia with little involvement of the cranial bones; PYL; Pyle's disease
Parent terms: is a osteochondrodysplasia
Child terms with annotated genes: Shwachman-Diamond syndrome (9); Jansen's metaphyseal chondrodysplasia (1); Schmid metaphyseal chondrodysplasia (1); osteosclerotic metaphyseal dysplasia (1)
